Organism: Homo sapiens
Source: Gene Ontology annotations
Aspect: biological process
Evidence codes: IBA biological aspect of ancestor; IMP mutant phenotype

Genes annotated directly (2):
- FLVCR1: involved in, IMP PMID:15369674; IBA
- FLVCR2: involved in, IBA

GO term: heme export
The directed movement of heme out of a cell or organelle.
Identifier: GO:0097037
Parent terms: is a heme transport
